Organism: Homo sapiens
Source: GTRD 20.06 (part 2 of 2)
Method: at least one ChIP-seq meta-cluster of the factor in the promoter, -1000 to +100 bp from the transcription start site

Bound genes, continued:
KIF14, KIF15, KIF18A, KIF1B, KIF20A, KIF20B, KIF21A, KIF22, KIF26B-AS1, KIF2C, KIF3A, KIF5B, KIFAP3, KIFBP, KIFC1, KIN, KLC1, KLF13, KLF5, KLHDC10, KLHDC3, KLHL11, KLHL12, KLHL27, KLHL28,
KLHL3, KLHL42, KLHL7, KLRG1, KMT2A, KMT2B, KMT2D, KMT5C, KNL1, KNTC1, KPNA4, KPNA5, KPNB1, KPNB1-DT, KRABD1, KRABD5, KRAS, KRCC1, KRI1, KRIT1, KRR1, KRTAP19-3, KRTAP9-10P, KRTCAP2, KTI12,
KYAT3, LACTB2-AS1, LAMP1, LAMTOR4, LAMTOR5, LAMTOR5-AS1, LARGE1, LARP1, LARP1B, LARP7, LARS1, LAS1L, LATS1, LCA5, LCA5L, LCDR, LCMT2, LCOR, LCORL, LDAH, LDHA, LDHB, LDLR, LEF1, LENG1,
LENG8, LENG8-AS1, LEO1, LETMD1, LGI2, LGR4, LIAS, LIAT1, LIG3, LIG4, LIMA1, LIMCH1, LIMK2, LIN28B, LIN28B-AS1, LIN37, LIN52, LIN54, LIN7C, LIN9, LINC00347, LINC00471, LINC00500, LINC00652, LINC00662,
LINC00667, LINC00838, LINC00881, LINC01011, LINC01038, LINC01095, LINC01101, LINC01115, LINC01164, LINC01235, LINC01275, LINC01348, LINC01409, LINC01414, LINC01431, LINC01508, LINC01569, LINC01603, LINC01623, LINC01739, LINC01852, LINC01854, LINC01962, LINC01970, LINC02029,
LINC02056, LINC02078, LINC02107, LINC02226, LINC02265, LINC02288, LINC02366, LINC02418, LINC02482, LINC02529, LINC02538, LINC02582, LINC02614, LINC02730, LINC02731, LINC02882, LINC02981, LINC02987, LINC03009, LINC03011, LINC03013, LINC03014, LINC03015, LINC03053, LINS1,
LIPA, LIPT2, LIPT2-AS1, LIX1L-AS1, LMAN2, LMAN2L, LMBRD2, LMF2, LMNA, LMO1, LNP1, LNX1-AS1, LOC100128079, LOC100419058, LOC100419712, LOC100420423, LOC100420802, LOC100422399, LOC100505774, LOC100506235, LOC100507250, LOC100652758, LOC100996437, LOC100996660, LOC101927687,
LOC101927702, LOC101928053, LOC101928188, LOC101929460, LOC102546299, LOC105370047, LOC105370532, LOC105371430, LOC105371899, LOC105372430, LOC105372480, LOC105373953, LOC105375753, LOC105376060, LOC107985126, LOC107986277, LOC107986822, LOC112268411, LOC112268431, LOC124900275, LOC124900339, LOC124900341, LOC124901355, LOC124901405, LOC124902108,
LOC124902769, LOC124903372, LOC124904048, LOC124904695, LOC124906209, LOC124906345, LOC124907725, LOC127814295, LOC284798, LOC401957, LOC644269, LOC646870, LOC780529, LONP1, LONP2, LPXN, LRCH3, LRIG2, LRIG2-DT, LRP2BP, LRP3, LRP4-AS1, LRP6, LRRC1, LRRC2,
LRRC23, LRRC27, LRRC28, LRRC37A3, LRRC37A5P, LRRC37B, LRRC4, LRRC40, LRRC46, LRRC49, LRRC4B, LRRC4C, LRRC51, LRRC59, LRRC74B, LRRD1, LRRFIP2, LRRIQ1, LRRIQ3, LRRN3, LRRTM3, LRWD1, LSAMP, LSG1, LSM10,
LSM11, LSM4, LSM8, LSS, LTA4H, LTAP1, LTBP4, LTN1, LTV1, LUC7L2, LUC7L3, LY6S-AS1, LYPLA1, LYPLAL1, LYPLAL1-DT, LYRM2, LYRM4, LYRM7, LYSMD1, LYSMD3, LZIC, LZTFL1, LZTS3, M6PR, MACC1-AS1,
MACROD2, MAD2L1, MAD2L1BP, MAF, MAFG, MAGED2, MAGI2, MAGI3, MAGOH, MAGOH-DT, MAGOHB, MAK16, MALAT1, MAML2, MAML3, MAN1B1, MAN1B1-DT, MAN1C1, MAN2A1, MAN2A2, MANEA, MANEA-DT, MANF, MAP1A, MAP1B,
MAP1LC3B, MAP2, MAP2K1, MAP2K2, MAP2K4, MAP2K5, MAP2K7, MAP3K11, MAP3K12, MAP3K13, MAP3K14, MAP3K3, MAP3K4, MAP3K5, MAP3K7, MAP4K1, MAPDA, MAPK1, MAPK10, MAPK7, MAPK8, MAPKAPK5, MAPKAPK5-AS1, MAPKBP1, MAPRE2,
MAPRE3, MARCHF5, MARCHF7, MARK3P1, MARS1, MARS2, MARVELD1, MASP1, MASTL, MAT2A, MAT2B, MATCAP1, MATCAP2, MAX, MAZ, MBD1, MBD3, MBD4, MBD5, MBIP, MBNL2, MBOAT7, MCAT, MCCC1, MCEE,
MCF2L, MCL1, MCM10, MCM3, MCM3AP, MCM3AP-AS1, MCM6, MCM7, MCM8-AS1, MCMBP, MCOLN1, MCPH1, MCPH1-DT, MDC1, MDH1, MDM2, MDN1, MEA1, MECOM, MECR, MED11, MED17, MED18, MED20, MED23,
MED25, MED30, MED7, MED8, MED9, MEGF8, MEIS1, MEMO1, MEN1, MEPCE, METAP1, Metazoa_SRP, METTL13, METTL15, METTL21A, METTL23, METTL25, METTL25B, METTL3, METTL4, METTL5, METTL6, METTL9, MEX3A, MEX3C,
MFAP1, MFF, MFF-DT, MFN1, MFSD1, MFSD11, MFSD8, MGAT1, MGME1, MGRN1, MIA2, MIA2-AS1, MIA3, MIB1, MIB2, MICOS10, MICOS10-DT, MICOS13, MID1, MID1IP1, MIIP, MILIP, MIMS1, MINDY2, MINDY2-DT,
MIPEP, MIPEPP3, MIPOL1, MIR100HG, MIR124-2HG, MIR1289-1, MIR1537, MIR155HG, MIR17HG, MIR181A2HG, MIR181B2, MIR2113HG, MIR219A1, MIR22HG, MIR3200, MIR320C1, MIR3651, MIR3678, MIR3912, MIR3913-1, MIR3914-1, MIR3941, MIR4280HG, MIR4453HG, MIR4458HG,
MIR4479, MIR4500HG, MIR4512, MIR4519, MIR4521, MIR4638, MIR4665, MIR4727, MIR4754, MIR5087, MIR5091, MIR548AL, MIR548H4, MIR5696, MIR618, MIR6507, MIR6790, MIR6853, MIR744, MIR762HG, MIR99AHG, MIS18A, MITD1, MIX23, MKNK1,
MKRN1, MKS1, MLEC, MLF1, MLF1-DT, MLF2, MLH1, MLPH, MLXIP, MMAB, MMACHC, MMADHC, MMP16, MMRN1, MMS22L, MMUT, MNAT1, MNT, MOB1A, MOB4, MOK, MORC3, MORF4L1, MORF4L2, MORN1,
MORN4, MORN5, MPC2, MPDZ, MPHOSPH10, MPHOSPH8, MPHOSPH9, MPLKIP, MPV17L2, MPZL3, MRE11, MRFAP1, MRFAP1L1, MRFAP1L2, MRM3, MRNIP, MRNIP-DT, MRPL1, MRPL10, MRPL11, MRPL12, MRPL13, MRPL16, MRPL17, MRPL18,
MRPL19, MRPL20, MRPL21, MRPL22, MRPL24, MRPL30, MRPL32, MRPL34, MRPL36, MRPL38, MRPL39, MRPL40, MRPL43, MRPL44, MRPL45, MRPL47, MRPL49, MRPL50, MRPL53, MRPL55, MRPL57, MRPS12, MRPS14, MRPS15, MRPS16,
MRPS17, MRPS18B, MRPS18C, MRPS21, MRPS23, MRPS24, MRPS27, MRPS30, MRPS30-DT, MRPS31, MRPS31P5, MRPS33, MRPS5, MRPS9, MRRF, MRTFA, MRTO4, MSANTD3, MSANTD4, MSH2, MSI1, MSI2, MSL2, MSMO1, MST1,
MT-ND1, MT-ND2, MT-ND3, MT-ND4, MT-ND4L, MT-ND6, MT-RNR1, MT-RNR2, MT-TA, MT-TC, MT-TE, MT-TF, MT-TG, MT-TH, MT-TI, MT-TL1, MT-TM, MT-TN, MT-TP, MT-TR, MT-TS2, MT-TT, MT-TV, MT-TY, MTA2,
MTBP, MTCH2, MTCL3, MTCO1P12, MTCO3P12, MTERF1, MTERF4, MTF2, MTG1, MTG2, MTHFD1, MTHFD2L, MTHFR, MTHFS, MTHFSD, MTIF2, MTIF3, MTMR12, MTMR2, MTMR4, MTNAP1, MTND6P4, MTOR, MTPN, MTRF1L,
MTRR, MTTP, MUC12, MUC6, MUL1, MUS81, MUSTN1, MVB12A, MVD, MVK, MXD1, MYADM, MYBL1, MYC, MYCBP, MYCBP2, MYG1, MYH10, MYL5, MYL6B, MYLK, MYO10, MYO1E, MYO9A, MYPOP,
MYT1L, MZF1, MZT1, MZT2A, MZT2B, N4BP2L2, NAA15, NAA16, NAA25, NAA38, NAA40, NAA50, NABP1, NABP2, NACAD, NADK2-AS1, NAE1, NAGK, NAGPA, NAGPA-AS1, NAP1L1, NAP1L4, NAPA, NARF, NARF-AS2,
NARS1, NARS2, NAT10, NBAS, NBEA, NBEAL1, NBN, NBPF1, NBR1, NCALD, NCAM1, NCAM1-AS2, NCAPG, NCAPH2, NCBP1, NCBP2, NCBP2AS2, NCEH1, NCOA1, NCOA3, NCOA4, NCOA5, NCOR2, NDC1, NDC80,
NDEL1, NDRG4, NDST3, NDST4, NDUFA10, NDUFA11, NDUFA12, NDUFA2, NDUFA3, NDUFA3P2, NDUFA5, NDUFA6, NDUFA6-DT, NDUFA7, NDUFA8, NDUFAB1, NDUFAF1, NDUFAF4, NDUFAF5, NDUFB2, NDUFB2-AS1, NDUFB3, NDUFB4, NDUFB5, NDUFB6,
NDUFB9, NDUFC1, NDUFS3, NDUFS6, NDUFS7, NDUFS8, NDUFV1, NDUFV1-DT, NDUFV3, NECAP1, NECAP2, NEDD9, NEIL3, NEK10, NEK2, NEK2-DT, NELFA, NELL2, NEMF, NEMP1, NET1, NEU1, NEURL4, NEUROD1, NEUROG2,
NF2, NFASC, NFATC2IP, NFATC3, NFATC4, NFE2L2, NFIA, NFIB, NFKB1, NFKBIL1, NFU1, NFX1, NFXL1, NFYB, NFYC, NHLRC3, NHP2, NHSL1, NIBAN2, NICOL1, NIF3L1, NIPA2, NIPSNAP2, NIT1, NKAIN2,
NKAP, NKIRAS1, NKX3-2, NLGN2, NLK, NLRC5, NLRP1, NME1, NME1-NME2, NME5, NME6, NME7, NME9, NMNAT1, NMRAL1, NOA1, NOAZFP, NOB1, NOC4L, NOL11, NOL4, NOL7, NOL9, NOLC1, NOP10,
NOP16, NOP53, NOP58, NOSIP, NOTCH3, NOVA1, NOVA1-DT, NOX4, NOX5, NOXO1, NPAT, NPC1, NPHP1, NPHP4, NPLOC4, NPM1, NPRL3, NQO2, NR1D1, NR1H3, NR2C1, NR2E3, NR2F1, NR3C2, NR4A3,
NRBF2, NRDC, NREP, NRF1, NRG1, NRP1, NRSN2, NRXN1, NRXN3, NSA2, NSDHL, NSFL1C, NSG2, NSL1, NSMCE2, NSMCE3, NSRP1, NSUN6, NT5DC1, NTAN1, NTPCR, NUBP1, NUBP2, NUBPL, NUCKS1,
NUDC, NUDCD1, NUDCD2, NUDT15, NUDT21, NUDT3, NUF2, NUFIP2, NUMA1, NUP107, NUP133, NUP153, NUP214, NUP37, NUP42, NUP43, NUP54, NUP58, NUP62, NUP93, NUP93-DT, NUP98, NUSAP1, NUTF2, NUTM1,
NXF1, NXN, NYAP1, OAZ2, OCEL1, OCIAD1, ODAD3, ODAD4, ODC1, ODF2, ODR4, OGA, OGFOD1, OGFOD3, OGG1, OGT, OIP5, OLA1, OMA1, OPA1, OPA3, OPRM1, OPTN, ORAI3, ORC1,
ORC3, ORMDL1, ORMDL2, OSBPL3, OSBPL8, OSCAR, OSCP1, OSGEP, OSGEPL1, OSGEPL1-AS1, OSTN-AS1, OTUB1, OTUD3, OTUD6B, OTUD6B-AS1, OTUD7B, OTULIN, OTULIN-DT, OVCA2, OXNAD1, P3H1, P4HA1, P4HB, PA2G4, PAAF1,
PABIR1, PABPC5, PABPN1, PACC1, PACRG-AS2, PACRGL, PACS1, PAFAH2, PAGR1, PAICS, PAIP2, PAIP2B, PAK1IP1, PAK4, PALB2, PALM, PALMD, PAM16, PAN2, PANK1, PANK2, PANK3, PANX1, PAPLN, PAPOLA,
PARAIL, PARD6A, PARD6G-AS1, PARK7, PARL, PARLP1, PARN, PARP16, PARP2, PARP3, PARP8, PARPBP, PASK, PATJ, PAWR, PAX6, PAXBP1, PBRM1, PBX1, PBX4, PC, PCBP2, PCCB, PCDH1, PCDH10-DT,
PCDH15, PCDH9, PCF11, PCGF1, PCGF6, PCLAF, PCM1, PCMT1, PCMTD1, PCNP, PCNX1, PCNX2, PCNX3, PCNX4, PCNX4-DT, PCSK4, PCSK5, PCYT1B, PDCD11, PDCD2, PDCD2L, PDCD5, PDCD6IP, PDCL3, PDE4A,
PDE4B, PDE4D, PDE8A, PDHX, PDRG1, PDS5B, PDXP, PDXP-DT, PDZPH1P, PDZRN4, PEAK1, PECR, PELI1, PELP1, PELP1-DT, PER1, PES1, PET100, PET117, PEX1, PEX2, PEX26, PEX3, PFAS, PFDN2,
PFKFB4, PFKM, PFKP, PFN2, PGAM1, PGAM1P5, PGAP1, PGAP2, PGAP4, PGBD4, PGD, PGK1, PGLS, PGLS-DT, PGLYRP4, PGM1, PGM2L1, PGP, PHACTR1, PHB2, PHC3, PHF12, PHF13, PHF14, PHF20,
PHF21A, PHF23, PHF5A, PHF6, PHF7, PHIP, PHKG2, PHLDB2, PHLPP1, PHOSPHO2, PHTF2, PHYHIPL, PI4K2A, PI4KA, PI4KB, PIAS4, PIBF1, PIERCE2, PIF1, PIGA, PIGF, PIGG, PIGK, PIGL, PIGN,
PIH1D1, PIK3CA, PIK3CA-DT, PIK3IP1, PIK3R1, PIK3R2, PIK3R3, PIKFYVE, PIM1, PIM2, PIN1, PIN1-DT, PIN4, PINX1, PIP4K2B, PIP4P1, PIP4P2, PIPOX, PISD, PITPNA-AS1, PITPNB, PITRM1, PJA2, PKM, PKN2,
PKNOX1, PKNOX2, PLA2G4E-AS1, PLAA, PLCB4, PLCH1, PLCL1, PLCXD1, PLCXD2, PLD3, PLD6, PLEKHA2, PLEKHA8, PLEKHA8P1, PLEKHG1, PLEKHG2, PLEKHH1, PLEKHJ1, PLEKHM3, PLK2, PLK3, PLS1, PLTP, PMAIP1, PMS1,
PMS2CL, PMS2P3, PMS2P4, PNKD, PNMA8A, PNMA8C, PNN, PNPLA8, PNPT1, PNRC1, PNRC1-DT, POC1B-GALNT4, POC5, PODNL1, POFUT2, POGLUT1, POLA1, POLA2, POLD1, POLD3, POLDIP3, POLE2, POLE3, POLG, POLG-DT,
POLH, POLK, POLL, POLN, POLR1A, POLR1F, POLR2B, POLR2C, POLR2D, POLR2E, POLR2F, POLR2H, POLR2I, POLR3B, POLR3E, POLR3GL, POLR3H, POLR3K, POLRMT, POMGNT1, POMK, POMT1, POMT2, POP4, POP5,
POT1, POU2F1, POU6F2, PPA1, PPA2, PPAN, PPAN-P2RY11, PPAT, PPFIA3, PPIB, PPIG, PPIL3, PPIP5K2, PPM1A, PPM1AP1, PPM1D, PPM1H, PPM1K, PPM1K-DT, PPME1, PPOX, PPP1R10, PPP1R11, PPP1R12B, PPP1R12C,
PPP1R21, PPP1R37, PPP1R3D, PPP1R7, PPP1R8, PPP2CA, PPP2R1A, PPP2R1B, PPP2R2B, PPP2R3B, PPP2R3C, PPP2R5A, PPP2R5B, PPP2R5E, PPP3CA, PPP3CB, PPP3CB-AS1, PPP4R2, PPP4R3A, PPP6R1, PPRC1, PPTC7, PPWD1, PRADC1, PRAF2,
PRCC, PRDM4, PRDM8, PRDX5, PREB, PRELID3BP5, PREPL, PRICKLE2, PRKAA1, PRKAB1, PRKAB2, PRKAR1A, PRKCB, PRKCE, PRKCI, PRKCSH, PRKCZ, PRKRIP1, PRMT2, PRMT5, PRMT5-DT, PRMT7, PRMT9, PRORP, PROSER1,
PRP4K, PRPF31, PRPF38A, PRPF39, PRPF39-DT, PRPF4, PRPF40A, PRPF8, PRPS1, PRPSAP2, PRR14L, PRR3, PRR5L, PRRC2C, PRRG2, PRRT2, PRSS38, PRTG, PRUNE2, PSAT1, PSD3, PSMA1, PSMA2, PSMA3-AS1, PSMA5,
PSMB1, PSMB3, PSMB4, PSMC2, PSMC4, PSMC5, PSMD1, PSMD13, PSMD14, PSMD14-DT, PSMD3, PSMD5, PSMD8, PSME4, PSMG1, PSMG4, PSPC1, PSPH, PSTK, PTBP1, PTBP2, PTBP3, PTCD1, PTCD2, PTCD3,
PTCH1, PTCH2, PTDSS2, PTGR2, PTK2, PTMA, PTPA, PTPN13, PTPN4, PTPRD, PTPRG, PTPRG-AS1, PTPRK, PTPRZ1, PTRH2, PTRHD1, PTTG1, PTTG1IP, PUM1, PUM2, PUM3, PURB, PURPL, PVALEF, PVT1,
PWP1, PXN-AS1, PYCR2, PYGL, QPCTL, QRSL1, QTRT2, R3HDM1, R3HDM2, R3HDM2-DT, RAB10, RAB11A, RAB11FIP3, RAB14, RAB18, RAB1A, RAB1B, RAB23, RAB2B, RAB30, RAB30-DT, RAB35, RAB35-AS1, RAB36, RAB3A,
RAB3C, RAB3GAP1, RAB5A, RAB5IF, RAB6A, RABGAP1L, RABGGTB, RABIF, RABL3, RAC3, RACGAP1, RAD21, RAD23A, RAD23B, RAD50, RAD51, RAD51AP2, RAD51B, RAD51D, RAD52, RAD54B, RAD54L, RAD9A, RAET1K, RAF1,
RAI14, RALBP1, RALGAPA1, RALGAPA2, RALGAPB, RALY, RALYL, RANBP1, RANBP10, RANBP2, RANBP3, RANBP3-DT, RANBP6, RANGAP1, RAP1GDS1, RAP2A, RAPGEF2, RAPGEF4, RAPGEF5, RAPGEF6, RARS1, RARS2, RASA1, RASAL2, RASAL2-AS1,
RASSF1, RASSF1-AS1, RBAK, RBAK-RBAKDN, RBBP5, RBBP6, RBBP9, RBFOX2, RBIS, RBKS, RBM12, RBM12B, RBM12B-DT, RBM15B, RBM17, RBM18, RBM19, RBM23, RBM25, RBM3, RBM39, RBM42, RBM48, RBM4B, RBM6,
RBM7, RBM8A, RBMXL1, RBPJ, RBSN, RC3H2, RCAN1, RCBTB2, RCC1, RCC1L, RCHY1, RCL1, RCN1, RDH10, RDH14, RECQL, RECQL5, RELCH, RELL1, REPS1, RER1, RERE, RERG, RERGL, RETREG3,
REXO2, REXO4, RFC5, RFX1, RFX3, RFX4, RFXANK, RFXAP, RGL1, RGMA, RGMB, RGMB-AS1, RGS12, RGS2, RGS5, RGS9BP, RHEBL1, RHOBTB1, RHOJ, RHOT1, RHPN2, RIBC1, RIC8B, RIF1, RIIAD1,
RIMOC1, RIOK2, RIOK3, RLF, RLIM, RMND1, RMP24, RMRP, RN7SK, RN7SKP114, RN7SKP175, RN7SKP235, RN7SL1, RN7SL2, RN7SL311P, RN7SL344P, RN7SL383P, RN7SL505P, RN7SL525P, RN7SL612P, RN7SL774P, RN7SL812P, RNA5SP146, RNASEH1, RNASEH1-DT,
RND1, RND2, RND3, RNF111, RNF123, RNF13, RNF130, RNF138, RNF139, RNF139-DT, RNF141, RNF149, RNF150, RNF168, RNF169, RNF182, RNF187, RNF19A, RNF20, RNF213-AS1, RNF216, RNF216P1, RNF220, RNF26, RNF34,
RNF40, RNF5, RNF7, RNFT2, RNGTT, RNH1, RNMT, RNU11, RNU12, RNU2-11P, RNU2-17P, RNU2-72P, RNU4-2, RNU4-89P, RNU4ATAC6P, RNU6-1110P, RNU6-171P, RNU6-2, RNU6-821P, RNU6ATAC, RNVU1-21, RNVU1-6, RNY1, RO60, RPA2,
RPA3, RPAP2, RPF2, RPGR, RPGRIP1, RPGRIP1L, RPIA, RPL10, RPL10A, RPL13A, RPL14, RPL15, RPL18, RPL18A, RPL21P76, RPL22, RPL22L1, RPL23AP51, RPL23AP79, RPL24, RPL26L1, RPL26L1-AS1, RPL27, RPL27A, RPL3,
RPL31, RPL31P24, RPL32, RPL34, RPL34-DT, RPL35, RPL36, RPL36P6, RPL37, RPL37AP4, RPL38, RPL5, RPL7, RPL7AP78, RPL7L1, RPL9, RPLP0, RPP14, RPP30, RPP40, RPPH1, RPRD1A, RPRD2, RPS10, RPS10-NUDT3,
RPS11, RPS12, RPS13, RPS15, RPS15A, RPS16, RPS19, RPS19BP1, RPS20, RPS24, RPS26, RPS27, RPS27A, RPS28, RPS29, RPS29P22, RPS3A, RPS5, RPS6, RPS6KA3, RPS6KA5, RPS6KB1, RPS6KB2, RPS7, RPS8,
RPS9, RPSA, RPSAP31, RPTOR, RPUSD2, RPUSD4, RRAGC-DT, RRAS, RRAS2, RRM1, RRM2B, RRP1, RRP12, RRP15, RRP1B, RRP9, RRS1, RRS1-DT, RSBN1, RSBN1L, RSF1, RSL1D1, RSL24D1, RSPH14, RSPH3,
RSPH4A, RSRC1, RSRC2, RSRP1, RSU1, RTCA, RTF2, RTKN2, RTL5, RTN3, RTN4, RTN4IP1, RTTN, RUBCN, RUFY3, RUNX1T1, RUSC2, RWDD1, RWDD4, RXRB, SACM1L, SAE1, SAFB, SAFB2, SAMD4B,
SAMD8, SAMHD1, SAMM50, SAMTOR, SAP18, SAP30, SAP30-DT, SAP30BP, SAR1A, SAR1B, SARAF, SARNP, SARS2, SART1, SATB1, SATB2, SAXO4, SAYSD1, SBDS, SBDSP1, SBNO1, SC5D, SCAF1, SCAF11, SCAI,
SCAMP2, SCAMP3, SCAND1, SCAPER, SCARNA2, SCD, SCHIP1, SCLT1, SCML1, SCO1, SCOC, SCP2, SCRN3, SDAD1P1, SDC2, SDCBP2-AS1, SDCCAG8, SDHA, SDHAF3, SDHAF4, SDHAP3, SDHB, SDHC, SDHD, SDK1,
SDR39U1, SEC1P, SEC22A, SEC22B, SEC23IP, SEC24A, SEC24D, SEC31A, SEC63, SECISBP2, SEL1L2, SELENOH, SELENOI, SELENOK, SELENOT, SEMA3A, SEMA3C, SEMA6A, SENP5, SENP8, SEPTIN10, SEPTIN2, SEPTIN4, SEPTIN7, SEPTIN7-DT,
SEPTIN7P13, SERBP1, SERINC3, SERP1, SERPINE1, SERPING1, SERTAD2, SERTAD3, SERTAD3-AS1, SESN1, SESN3, SETD3, SETD4, SETDB1, SETDB2, SETX, SF1, SF3A2, SF3A3, SF3B1, SF3B2, SF3B3, SF3B5, SFI1, SFMBT2,
SFR1, SFRP2, SFT2D1, SFXN2, SGO2, SGPP1, SGSM2, SGTA, SH2B1, SH3BGR, SH3BP5, SH3D19, SH3GL1, SH3RF1, SH3RF2, SH3YL1, SHC4, SHLD2, SHLD3, SHMT1, SHMT2, SIDT2, SIK3, SIKE1, SIN3A,
SINHCAF, SIRAL1, SIRT3, SIRT5, SKA1, SKA3, SKAP1-AS2, SKAP2, SKIC3, SKIDA1, SKP2, SLAMF6, SLC11A2, SLC12A8, SLC15A4, SLC16A1, SLC16A13, SLC18A3, SLC1A3, SLC1A5, SLC20A2, SLC22A2, SLC22A4, SLC24A1, SLC25A18,
SLC25A19, SLC25A21, SLC25A25, SLC25A26, SLC25A27, SLC25A3, SLC25A32, SLC25A36, SLC25A37, SLC25A42, SLC25A51, SLC25A53, SLC2A11, SLC2A4, SLC30A5, SLC30A6, SLC30A6-DT, SLC31A1, SLC33A1, SLC35A4, SLC35B1, SLC35B4, SLC36A1, SLC36A4, SLC37A4,
SLC38A6, SLC39A10, SLC39A6, SLC39A7, SLC3A2, SLC44A1, SLC4A1AP, SLC4A2, SLC51B, SLC5A6, SLC60A1, SLC60A2, SLC60A2-DT, SLC67A2, SLC6A13, SLC7A11, SLC7A6OS, SLC9A1, SLF1, SLIT3, SLTM, SLU7, SMAD4, SMAD5, SMAP2,
SMARCA2, SMARCAD1, SMARCAD1-DT, SMARCAL1, SMARCC1, SMC1A, SMC3, SMC4, SMC6, SMG6, SMG7, SMG7-AS1, SMG9, SMIM10L2A, SMIM13, SMIM14, SMIM14-DT, SMPD1, SMPD4, SMPD4BP, SMYD2, SNAI1, SNAI3-AS1, SNAP23, SNAP29,
SNAP47, SNAPC1, SNAPC2, SNAPC3, SNAPC5, SNCA, SND1, SNF8, SNHG1, SNHG10, SNHG21, SNHG25, SNHG29, SNHG3, SNHG33, SNHG5, SNORA13, SNORA14B, SNORA50C, SNORA84, SNORD101, SNORD104, SNORD12C, SNORD13, SNORD25,
SNORD26, SNORD27, SNORD43, SNORD45C, SNORD54, SNORD55, SNORD74B, SNORD84, SNRNP25, SNRNP35, SNRNP40, SNRNP70, SNRPA, SNRPA1, SNRPA1-DT, SNRPB, SNRPB2, SNRPC, SNRPD2, SNRPE, SNRPF, SNRPF-DT, SNRPG, SNRPN, SNTB2,
SNTG1, SNU13, SNUPN, SNW1, SNX1, SNX11, SNX12, SNX13, SNX14, SNX16, SNX17, SNX2, SNX25, SNX3, SNX30-DT, SNX5, SOCS4, SOCS5, SOCS7, SOD2, SON, SORBS2, SORT1, SOS1, SOWAHC,
SOX1-OT, SOX2-OT, SOX5, SOX6, SP1, SP2, SP7, SPACA5, SPAG16, SPAG5, SPAG7, SPAG8, SPAG9, SPART, SPAST, SPATA13, SPATA4, SPATA7, SPCS2, SPCS3, SPDL1, SPECC1, SPG11, SPG21, SPHK1,
SPHK2, SPINK5, SPNS1, SPOCD1, SPOP, SPRED1, SPRING1, SPRTN, SPRY1, SPRY2, SPRYD3, SPRYD4, SPRYD7, SPSB3, SPTBN4, SPTLC1, SPTY2D1, SRA1, SRCAP, SRD5A3, SREBF2, SRF, SRFBP1, SRGAP1, SRGAP3,
SRI, SRP54, SRP68, SRP9, SRPK1, SRPRA, SRPRB, SRRM1, SRRM4, SRRM5, SRSF1, SRSF10, SRSF11, SRSF2, SRSF3, SRSF4, SRSF5, SRSF7, SRSF9, SS18, SS18L2P2, SSB, SSBP1, SSBP2, SSBP3,
SSNA1, SSR1, SSR3, SSR4, SSU72, SSU72-AS1, ST13, ST18, ST8SIA4, STAG1, STAG1-DT, STAG3L4, STAMBP, STARD3NL, STARD6, STARD7, STAT1, STAT2, STAT3, STAU2, STIM2, STIM2-AS1, STIP1, STK11, STK16,
STK17A, STK25, STK32C, STMN2, STMN4, STMP1, STN1, STOML2, STOX2, STRADA, STRADB, STRAP, STRN3, STX12, STX16, STX16-NPEPL1, STX17, STX18, STX18-AS1, STX4, STX7, STXBP1, STXBP3, STXBP4, STYX,
SUB1, SUCNR1, SUFU, SUGCT, SUGT1, SUGT1-DT, SUMF2, SUMO1, SUN1, SUPT3H, SUPT5H, SUPT7L, SUPV3L1, SUSD2, SVOP, SWI5, SWSAP1, SWT1, SYBU, SYDE2, SYMPK, SYN1, SYNE1, SYNGR4, SYNPO2,
SYNRG, SYP, SYS1, SYS1-DBNDD2, SYT1, SYT14, SYT4, SZRD1, SZT2, TAB1, TAB2, TACC2, TACO1, TACR1, TADA1, TADA2B, TAF13, TAF1D, TAF5, TAF6, TAFA2, TAGLN3, TAL1, TALDO1, TAOK1,
TAOK2, TARBP2, TARS1, TARS2, TAS1R1, TASOR2, TASP1, TAT-AS1, TATDN1, TATDN2, TATDN3, TBC1D10B, TBC1D12, TBC1D13, TBC1D17, TBC1D19, TBC1D2, TBC1D23, TBC1D32, TBC1D4, TBC1D5, TBC1D9, TBCA, TBCB, TBCCD1,
TBCD, TBCEL, TBL1X, TBL3, TBP, TBR1, TBX15, TBX6, TCAIM, TCEA1, TCEANC2, TCERG1, TCF19, TCF4, TCF7L1, TCF7L2, TCFL5, TCP1, TCP11L1, TCTN1, TCTN3, TDG, TDP1, TDP2, TDRD3,
TDRKH, TDRKH-AS1, TDRP, TEAD4, TECR, TEDC1, TEF, TEFM, TEKT1, TENM2, TENM4, TENT4A, TENT5A, TENT5B, TERF2, TESK2, TET2, TEX10, TFAM, TFB1M, TFB2M, TFDP2, TFG, TFIP11, TFIP11-DT,
TFPT, TFRC, TGIF1, THADA, THAP1, THAP10, THAP2, THAP4, THAP5, THAP6, THAP7, THAP7-AS1, THAP8, THAP9, THAP9-AS1, THBS3, THBS3-AS1, THNSL1, THOC1, THOC5, THOP1, THRAP3, THTPA, THUMPD1, THUMPD3,
THYN1, TIA1, TIAL1, TICRR, TIGD1, TIGD4, TIGD6, TIGD7, TIMM13, TIMM17A, TIMM21, TIMM22, TIMM8A, TIMM8B, TIMM9, TINF2, TIPIN, TJP1, TKFC, TLE4, TLN1, TLR1, TLR6, TM2D1, TM2D2,
TM4SF19-AS1, TM9SF2, TMA16, TMA7, TMBIM6, TMC1, TMED4, TMED5, TMED7, TMED7-TICAM2, TMEM101, TMEM106B, TMEM11, TMEM11-DT, TMEM115, TMEM126B, TMEM127, TMEM128, TMEM135, TMEM143, TMEM14A, TMEM14B, TMEM14B-DT, TMEM14C, TMEM160,
TMEM161B, TMEM161B-DT, TMEM167B, TMEM167B-DT, TMEM169, TMEM170A, TMEM170B, TMEM178A, TMEM179, TMEM18, TMEM18-DT, TMEM181, TMEM182, TMEM184C, TMEM186, TMEM191A, TMEM198, TMEM208, TMEM209, TMEM218, TMEM231, TMEM234, TMEM242, TMEM245, TMEM248,
TMEM250, TMEM256, TMEM259, TMEM30A-DT, TMEM39A, TMEM39B, TMEM41A, TMEM41B, TMEM43, TMEM44, TMEM45A, TMEM50B, TMEM59, TMEM60, TMEM65, TMEM67, TMEM69, TMEM70, TMEM86A, TMEM87A, TMEM91, TMEM97, TMF1, TMOD3, TMPRSS5,
TMTC3, TMTC4, TMUB2, TMX1, TMX3, TMX4, TNFAIP1, TNFRSF21, TNKS, TNKS2, TNKS2-DT, TNPO2, TNRC6A, TNS1, TOB2, TOGARAM1, TOLLIP, TOLLIP-DT, TOM1L2, TOMM20, TOMM22, TOMM34, TOMM40, TOMM6, TOMM7,
TOP1, TOP2B, TOR1A, TOR1AIP1, TOR2A, TOX2, TOX4, TP53BP1, TP53RK, TPCN2, TPD52L2, TPGS1, TPGS2, TPK1, TPM3, TPMT, TPP1, TPP2, TPR, TPRA1, TPT1, TPX2, TRA2A, TRAF2, TRAF3,
TRAF3IP2, TRAF4, TRAK1, TRAK2, TRAM1, TRAPPC1, TRAPPC11, TRAPPC12, TRAPPC13, TRAPPC2B, TRAPPC3, TRAPPC6B, TRAPPC8, TRAPPC9, TRARG1, TRDMT1, TRIAP1, TRIM2, TRIM23, TRIM28, TRIM33, TRIM36, TRIM37, TRIM41, TRIM46,
TRIM52, TRIM69, TRIM9, TRIOBP, TRIP11, TRIP12, TRIP4, TRIQK, TRIR, TRIT1, TRMO, TRMT10A, TRMT11, TRMT112, TRMT1L, TRMT2A, TRMT44, TRMT5, TRMT61B, TRNAU1AP, TRPC1, TRUB2, TSACC, TSC22D1, TSC22D4,
TSEN2, TSEN34, TSKU, TSKU-AS1, TSLIG2, TSLIG3B, TSLIG3C, TSN, TSNAX, TSNAX-DISC1, TSNAX-DT, TSNAXIP1, TSPAN10, TSPAN11, TSPAN12, TSPAN19, TSPAN5, TSR1, TSSC4, TSTD2, TTBK2, TTC1, TTC13, TTC14, TTC14-DT,
TTC19, TTC23, TTC23L, TTC23L-AS1, TTC28-AS1, TTC31, TTC32, TTC33, TTC41P, TTC7B-AS1, TTC9C, TTF2, TTI2, TTL, TTLL3, TTLL5, TTLL9, TTYH1, TUB, TUBA1A, TUBAP14, TUBB, TUBB4B, TUBD1, TUBE1,
TUBG1, TUBG2, TUBGCP5, TUFM, TULP3, TULP4, TUT1, TVP23B, TWNK, TXLNB, TXLNG, TXN2, TXNDC11, TXNDC16, TXNDC9, TXNL1, TXNRD1, TYK2, TYW1B, TYW3, TZMP1, U2AF2, U2SURP, U2SURP-AS1, UACA,
UAP1, UBA1, UBA2, UBA5, UBA52, UBA6, UBA6-DT, UBAC2, UBAC2-AS1, UBAP1, UBAP2, UBAP2L, UBB, UBE2B, UBE2D3, UBE2E1, UBE2G1, UBE2H, UBE2I, UBE2L6, UBE2M, UBE2N, UBE2Q1, UBE2T, UBE2V1,
UBE2V2, UBL7, UBL7-DT, UBN2, UBOX5, UBP1, UBQLN1, UBQLN1-AS1, UBR1, UBR2, UBR3, UBR4, UBR5, UBR7, UBTD1, UBTF, UBXN4, UBXN6, UBXN7, UCHL1, UCHL1-DT, UCHL3, UCHL5, UFSP2, UGGT1,
UGGT2, UGP2, UIMC1, ULK4, UMAD1, UNC5C, UNK, UPF2, UQCC1, UQCC2, UQCC4, UQCC6, UQCR10, UQCR11, UQCRB, UQCRC1, UQCRFS1-DT, UQCRHP4, UQCRQ, UROS, USF1, USH2A, USO1, USP1, USP10,
USP15, USP17L18, USP24, USP28, USP30, USP31, USP35, USP36, USP37, USP39, USP42, USP44, USP47, USP48, USP49, USP5, USP53, USP8, USP9X, USPL1, UTP11, UTP15, UTP23, UTP25, UTP3,
UTRN, UVRAG, UVSSA, UXS1, VAMP1, VAMP8, VAPA, VAPB, VARS2, VAV3, VCF1, VCP, VCPIP1, VDAC3, VEGFA, VGLL4, VIM, VIPAS39, VIRMA, VIRMA-DT, VKORC1, VMA22, VMP1, VPS11, VPS13C,
VPS18, VPS25, VPS26C, VPS28, VPS33A, VPS33B, VPS33B-DT, VPS35L, VPS36, VPS37A, VPS37B, VPS41, VPS45, VPS4B, VPS50, VPS51, VPS72, VPS8, VTA1, VXN, WARS2, WARS2-AS1, WASF1, WASF3, WASH3P,
WASHC2C, WASHC2FP, WASHC4, WASHC5, WASL, WBP1, WBP11, WBP2, WBP4, WDCP, WDFY2, WDHD1, WDPCP, WDR11, WDR12, WDR13, WDR18, WDR19, WDR31, WDR33, WDR35, WDR35-DT, WDR36, WDR4, WDR41,
WDR43, WDR44, WDR45B, WDR48, WDR49, WDR54, WDR59, WDR62, WDR7, WDR70, WDR74, WDR75, WDR81, WDR89, WDR90, WDTC1, WEE2-AS1, WIPF2, WIPI2, WNK1, WNK3, WTAP, WWC2, WWOX, XAB2,
XPA, XPC, XPNPEP3, XPO1, XPO5, XPO7, XPOT, XPOTP1, XRCC1, XRCC2, XRCC3, XRCC5, XRCC6, XRRA1, YAE1, YAE1-DT, YARS2, YBEY, YIPF5, YJU2B, YLPM1, YME1L1, YPEL5, YTHDC1, YTHDC2,
YTHDF1, YTHDF2, YTHDF3, YWHAE, YWHAG, YWHAQ, YWHAZ, Y_RNA, Z93241.1, Z95114.4, Z97205.2, ZBBX, ZBED11, ZBED4, ZBED5, ZBED5-AS1, ZBED8, ZBTB10, ZBTB11, ZBTB12, ZBTB16, ZBTB17, ZBTB18, ZBTB20, ZBTB20-AS5,
ZBTB26, ZBTB35, ZBTB37, ZBTB38, ZBTB4, ZBTB40, ZBTB41, ZBTB43, ZBTB45, ZC2HC1C, ZC3H10, ZC3H12C, ZC3H14, ZC3H15, ZC3H18, ZC3H3, ZC3H4, ZC3H6, ZC3H8, ZCCHC17, ZCCHC2, ZCCHC24, ZCCHC7, ZCCHC8, ZCCHC9,
ZCWPW1, ZCWPW2, ZDHHC16, ZDHHC17, ZEB2, ZEB2-AS1, ZFAND6, ZFAS1, ZFC3H1, ZFHX4, ZFP1, ZFP14, ZFP2, ZFP30, ZFP69B, ZFP90, ZFP91, ZFPL1, ZFPM2, ZFYVE1, ZFYVE16, ZFYVE19, ZFYVE21, ZFYVE26, ZFYVE28,
ZGRF1, ZHX1, ZHX1-C8orf76, ZKSCAN2, ZKSCAN8, ZKSCAN8P2, ZMAT4, ZMAT5, ZMIZ1-AS1, ZMIZ2, ZMPSTE24, ZMYM1, ZMYM4, ZMYM5, ZMYND11, ZNF10, ZNF101, ZNF106, ZNF112, ZNF12, ZNF132, ZNF14, ZNF140, ZNF143, ZNF143-AS1,
ZNF146, ZNF148, ZNF155, ZNF165, ZNF174, ZNF175, ZNF182, ZNF189, ZNF19, ZNF2, ZNF20, ZNF207, ZNF211, ZNF212, ZNF215, ZNF219, ZNF225, ZNF225-AS1, ZNF226, ZNF23, ZNF230, ZNF230-DT, ZNF232, ZNF232-AS1, ZNF234,
ZNF24, ZNF248, ZNF25, ZNF25-DT, ZNF260, ZNF271P, ZNF284, ZNF285, ZNF286A, ZNF287, ZNF292, ZNF295-AS1, ZNF3, ZNF30, ZNF302, ZNF320, ZNF322, ZNF324, ZNF324B, ZNF329, ZNF331, ZNF337, ZNF33A, ZNF341-AS1, ZNF343,
ZNF354A, ZNF354B, ZNF354C, ZNF37A, ZNF37BP, ZNF382, ZNF385D, ZNF391, ZNF397, ZNF408, ZNF410, ZNF416, ZNF420, ZNF426, ZNF426-DT, ZNF428, ZNF430, ZNF431, ZNF432, ZNF436, ZNF436-AS1, ZNF44, ZNF440, ZNF444, ZNF446,
ZNF449, ZNF451, ZNF460, ZNF460-AS1, ZNF471, ZNF484, ZNF490, ZNF497, ZNF500, ZNF503, ZNF503-AS2, ZNF510, ZNF514, ZNF518A, ZNF521, ZNF524, ZNF526, ZNF527, ZNF540, ZNF542P, ZNF547, ZNF548, ZNF554, ZNF564, ZNF565,
ZNF566, ZNF566-AS1, ZNF567, ZNF56P, ZNF571, ZNF575, ZNF576, ZNF579, ZNF584, ZNF585A, ZNF589, ZNF592, ZNF607, ZNF608, ZNF609, ZNF614, ZNF615, ZNF624, ZNF625, ZNF627, ZNF628, ZNF638, ZNF644, ZNF646, ZNF668,
ZNF674, ZNF674-AS1, ZNF682, ZNF687, ZNF687-AS1, ZNF691, ZNF691-DT, ZNF699, ZNF701, ZNF706, ZNF708, ZNF714, ZNF721, ZNF740, ZNF749, ZNF75A, ZNF75D, ZNF76, ZNF764, ZNF767P, ZNF770, ZNF780B, ZNF781, ZNF782, ZNF79,
ZNF791, ZNF799, ZNF8, ZNF8-DT, ZNF8-ERVK3-1, ZNF81, ZNF821, ZNF823, ZNF827, ZNF830, ZNF84, ZNF84-DT, ZNF843, ZNF862, ZNF865, ZNF875, ZNF879, ZNF891, ZNF892, ZNF91, ZNFX1, ZNHIT3, ZNHIT6, ZNRD2, ZNRF1,
ZNRF2, ZRANB3, ZSCAN12, ZSCAN18, ZSCAN2, ZSCAN25, ZSCAN30, ZSCAN32, ZSCAN5A, ZSCAN5A-AS1, ZSWIM1, ZSWIM2, ZSWIM6, ZSWIM7, ZSWIM8, ZW10, ZWINT, ZZEF1

Factor: POU3F2 (POU class 3 homeobox 2)
